head development
Homo sapiens, Harmonizome dataset GO Biological Process Annotations 2015

The biological process whose specific outcome is the progression of a head from an initial condition to its mature state. The head is the anterior-most division of the body. (Gene Ontology, GO_0060322)

Link: http://amigo.geneontology.org/amigo/term/GO:0060322
Set type: biological process

Genes (7):
DLX6 EDNRA IL11RA LHX1 OSR2 STRA6 TRABD2A
